# P00021 FGF signaling pathway

Organism: Homo sapiens
Source: miEAA, miRWalk Pathways mature

microRNAs (163):
hsa-miR-302a-3p, hsa-miR-328-3p, hsa-miR-1229-3p, hsa-miR-1303, hsa-miR-133b, hsa-miR-769-5p, hsa-miR-17-5p, hsa-miR-16-5p, hsa-miR-99a-5p, hsa-miR-769-3p, hsa-miR-1301-3p, hsa-miR-1914-5p, hsa-miR-200c-3p, hsa-miR-342-3p, hsa-miR-26b-5p, hsa-miR-497-5p, hsa-miR-324-3p, hsa-miR-489-3p, hsa-miR-30c-5p, hsa-miR-155-5p, hsa-miR-98-5p, hsa-miR-142-3p, hsa-miR-145-5p, hsa-miR-548b-3p, hsa-miR-224-5p,
hsa-miR-181d-5p, hsa-miR-96-5p, hsa-miR-92b-3p, hsa-miR-615-3p, hsa-let-7g-5p, hsa-miR-186-5p, hsa-miR-24-3p, hsa-miR-199a-3p, hsa-miR-218-5p, hsa-miR-22-3p, hsa-miR-365a-3p, hsa-miR-27a-3p, hsa-miR-93-5p, hsa-miR-9-5p, hsa-miR-766-3p, hsa-miR-132-3p, hsa-miR-106a-5p, hsa-let-7i-5p, hsa-miR-10b-5p, hsa-miR-124-3p, hsa-miR-378a-3p, hsa-miR-744-3p, hsa-miR-184, hsa-miR-126-3p, hsa-miR-296-3p,
hsa-let-7a-5p, hsa-miR-744-5p, hsa-miR-31-5p, hsa-miR-18a-3p, hsa-miR-30b-5p, hsa-miR-503-5p, hsa-miR-29c-3p, hsa-miR-140-3p, hsa-miR-1914-3p, hsa-miR-484, hsa-miR-20a-5p, hsa-miR-1-3p, hsa-miR-26a-5p, hsa-miR-181b-5p, hsa-miR-28-5p, hsa-miR-27b-3p, hsa-miR-23b-3p, hsa-miR-378a-5p, hsa-miR-15b-5p, hsa-miR-215-5p, hsa-miR-519d-3p, hsa-let-7b-5p, hsa-miR-122-5p, hsa-miR-302c-3p, hsa-let-7f-5p,
hsa-miR-505-3p, hsa-miR-182-5p, hsa-miR-197-3p, hsa-miR-24-2-5p, hsa-miR-217-5p, hsa-miR-451a, hsa-miR-222-3p, hsa-miR-302b-3p, hsa-miR-141-3p, hsa-miR-425-5p, hsa-miR-375-3p, hsa-miR-103a-3p, hsa-miR-25-3p, hsa-miR-708-5p, hsa-miR-877-5p, hsa-miR-331-3p, hsa-miR-455-3p, hsa-miR-149-5p, hsa-miR-429, hsa-miR-221-3p, hsa-miR-1910-5p, hsa-miR-106b-5p, hsa-miR-130b-5p, hsa-miR-1296-5p, hsa-miR-17-3p,
hsa-miR-30c-2-3p, hsa-miR-324-5p, hsa-miR-149-3p, hsa-miR-520b-3p, hsa-miR-23a-3p, hsa-miR-204-5p, hsa-miR-196a-5p, hsa-miR-185-5p, hsa-miR-143-3p, hsa-miR-200a-3p, hsa-miR-146b-5p, hsa-miR-92a-3p, hsa-miR-148a-3p, hsa-miR-32-5p, hsa-miR-423-3p, hsa-miR-320b, hsa-miR-214-3p, hsa-miR-93-3p, hsa-miR-941, hsa-miR-424-5p, hsa-miR-100-5p, hsa-miR-205-5p, hsa-miR-320a-3p, hsa-miR-433-3p, hsa-miR-140-5p,
hsa-miR-132-5p, hsa-miR-15a-5p, hsa-miR-3615, hsa-miR-19b-1-5p, hsa-miR-125a-5p, hsa-miR-148b-3p, hsa-miR-31-3p, hsa-miR-652-3p, hsa-miR-200b-3p, hsa-miR-125b-5p, hsa-miR-21-5p, hsa-miR-34a-5p, hsa-miR-335-5p, hsa-miR-101-3p, hsa-miR-423-5p, hsa-miR-421, hsa-miR-483-5p, hsa-miR-340-3p, hsa-miR-193b-3p, hsa-miR-128-3p, hsa-miR-181a-5p, hsa-miR-622, hsa-miR-30e-3p, hsa-miR-302d-3p, hsa-miR-10a-5p,
hsa-miR-505-5p, hsa-miR-183-5p, hsa-let-7c-5p, hsa-let-7e-5p, hsa-miR-7-5p, hsa-miR-590-3p, hsa-miR-192-5p, hsa-miR-33a-5p, hsa-miR-877-3p, hsa-miR-30a-3p, hsa-miR-30a-5p, hsa-miR-181c-5p, hsa-miR-194-5p
